Dihydro-alpha-ergocryptine
Homo sapiens, Probes & Drugs

Targets (12):
- ABCB1 (ATP binding cassette subfamily B member 1): cellular pActivity 4.7
- ADRA1A (adrenoceptor alpha 1A): cellular pActivity 5.24
- ADRA2A (adrenoceptor alpha 2A): biochemical pActivity 6.07
- DRD1 (dopamine receptor D1): biochemical pActivity 6.22
- DRD2 (dopamine receptor D2): agonist
- DRD3 (dopamine receptor D3): partial agonist; biochemical pActivity 6.69
- DRD5 (dopamine receptor D5): partial agonist
- HTR1A (5-hydroxytryptamine receptor 1A): biochemical pActivity 7.9
- HTR2B (5-hydroxytryptamine receptor 2B): agonist
- HTR7 (5-hydroxytryptamine receptor 7): antagonist
- OPRM1 (opioid receptor mu 1): biochemical pActivity 4.99
- PTGS1 (prostaglandin-endoperoxide synthase 1): biochemical pActivity 4.65
